ErbB-3 class receptor binding (GO:0043125)
Homo sapiens, miEAA, GO Annotations indirect mature

microRNAs (170):
hsa-miR-7845-5p hsa-miR-6826-3p hsa-miR-211-3p hsa-miR-195-5p hsa-miR-6730-3p hsa-miR-4755-3p hsa-miR-5011-5p hsa-miR-193a-5p hsa-miR-128-3p hsa-miR-6752-5p hsa-let-7a-5p hsa-miR-323b-5p hsa-miR-4677-5p hsa-miR-4748 hsa-miR-23b-3p hsa-miR-6783-3p hsa-miR-205-5p hsa-miR-3679-3p hsa-miR-1296-5p hsa-miR-542-3p hsa-miR-486-5p hsa-miR-4524b-5p hsa-miR-559 hsa-miR-126-3p hsa-miR-326
hsa-miR-6842-5p hsa-miR-4790-5p hsa-miR-5006-5p hsa-miR-329-3p hsa-miR-3972 hsa-miR-24-3p hsa-miR-4732-5p hsa-miR-6835-5p hsa-miR-5701 hsa-miR-362-3p hsa-miR-612 hsa-miR-487a-3p hsa-miR-1202 hsa-miR-130b-3p hsa-miR-455-5p hsa-miR-548e-5p hsa-miR-3921 hsa-miR-134-5p hsa-miR-448 hsa-miR-15b-5p hsa-miR-328-5p hsa-miR-4698 hsa-miR-4680-3p hsa-miR-6072 hsa-miR-592
hsa-miR-4793-5p hsa-miR-8485 hsa-miR-107 hsa-miR-25-3p hsa-miR-597-5p hsa-miR-33a-3p hsa-miR-6507-5p hsa-miR-1276 hsa-miR-6860 hsa-miR-486-3p hsa-miR-193a-3p hsa-miR-924 hsa-miR-6721-5p hsa-miR-603 hsa-miR-4653-5p hsa-miR-4427 hsa-miR-888-3p hsa-miR-5189-5p hsa-miR-221-3p hsa-miR-23a-3p hsa-miR-376a-3p hsa-miR-4464 hsa-miR-301a-5p hsa-miR-143-3p hsa-miR-301b-5p
hsa-miR-375-3p hsa-miR-6751-5p hsa-miR-3924 hsa-miR-22-3p hsa-miR-22-5p hsa-miR-498-5p hsa-miR-29a-3p hsa-miR-3116 hsa-miR-1277-5p hsa-miR-7109-3p hsa-miR-199a-5p hsa-miR-424-5p hsa-miR-323b-3p hsa-miR-146a-3p hsa-miR-6810-3p hsa-miR-29b-3p hsa-miR-125a-5p hsa-miR-15a-5p hsa-miR-7156-5p hsa-miR-552-3p hsa-miR-548d-3p hsa-miR-34a-5p hsa-miR-6742-3p hsa-miR-4326 hsa-miR-5187-3p
hsa-miR-2113 hsa-miR-4524a-5p hsa-miR-6885-5p hsa-miR-6754-5p hsa-miR-3941 hsa-miR-5580-3p hsa-miR-3622b-5p hsa-miR-3127-5p hsa-miR-6832-5p hsa-miR-2116-5p hsa-miR-6803-5p hsa-miR-497-5p hsa-miR-4506 hsa-miR-331-3p hsa-miR-466 hsa-miR-4790-3p hsa-miR-4311 hsa-miR-7109-5p hsa-miR-199b-5p hsa-miR-7110-5p hsa-miR-939-3p hsa-miR-329-5p hsa-miR-4789-3p hsa-miR-7856-5p hsa-miR-125a-3p
hsa-miR-143-5p hsa-miR-6868-3p hsa-miR-583 hsa-miR-670-3p hsa-miR-6734-3p hsa-miR-6795-5p hsa-miR-8063 hsa-miR-133a-3p hsa-miR-4789-5p hsa-miR-6739-3p hsa-miR-6891-3p hsa-miR-21-5p hsa-miR-1285-3p hsa-miR-16-5p hsa-miR-218-1-3p hsa-miR-4317 hsa-miR-6838-5p hsa-miR-219a-2-3p hsa-miR-3140-3p hsa-miR-5007-5p hsa-miR-4315 hsa-miR-6801-3p hsa-miR-6887-5p hsa-miR-3658 hsa-miR-155-5p
hsa-miR-503-5p hsa-miR-124-3p hsa-miR-593-3p hsa-miR-4328 hsa-miR-6852-5p hsa-miR-3667-3p hsa-miR-155-3p hsa-miR-541-3p hsa-miR-125b-5p hsa-miR-4441 hsa-miR-3187-5p hsa-miR-190a-3p hsa-miR-4446-5p hsa-miR-103a-3p hsa-miR-4273 hsa-miR-302a-5p hsa-miR-1343-3p hsa-miR-4643 hsa-miR-646 hsa-miR-4270
